Organism: Saccharomyces cerevisiae S288C
Source: Alliance of Genome Resources disease annotations
Evidence codes: IEA electronic annotation

Associated genes (1):
- TAM41 (putative phosphatidate cytidylyltransferase): implicated via orthology, IEA based on TAMM41 (Hsa)

Disease: combined oxidative phosphorylation deficiency 56
A combined oxidative phosphorylation deficiency characterized by lethargy at birth, hypotonia, developmental delay, myopathy, and ptosis that has material basis in compound heterozygous mutation in the TAMM41 gene on chromosome 3p25.
Identifier: DOID:0070429
Synonyms: COXPD56; TAMM41-related condition
Parent terms: is a autosomal recessive disease; is a combined oxidative phosphorylation deficiency
